# multiple endocrine neoplasia type 1

Organism: Homo sapiens
Source: Alliance of Genome Resources disease annotations
Evidence codes: IAGP association of genotype and phenotype; IDA direct assay; IEA electronic annotation; IEP expression pattern

A multiple endocrine neoplasia that has material basis in a mutation in the MEN1 tumor suppressor gene and is characterized by over active endocrine glands frequently involving tumors of the parathyroid glands, the pituitary gland, and the pancreas.

Associated genes (2):
- FGF2 (fibroblast growth factor 2): marker, IEP PMID:8098714
- MEN1 (menin 1): implicated, IAGP PMID:17854391; IAGP PMID:17766710; IAGP PMID:17953629; 9 more | implicated via orthology, IEA based on Men1 (Mmu), Men1 (Rno), Mnn1 (Dme), men1 (Dre)

Identifier: DOID:10017
Synonyms: MEA 1; MEA I; MEN 1; MEN1; MEN1-RELATED CONDITION; MEN I
Parent terms: is a autosomal dominant disease; is a multiple endocrine neoplasia
